TLCD4 (Homo sapiens): relations recorded in curated interaction databases

TLCD4 interacts with ADGRB3 (IntAct/BioGRID) [PMID 32296183]; ADGRE2 (IntAct/BioGRID) [PMID 32296183]; ARV1 (IntAct/BioGRID) [PMID 32296183]; ATP13A1 (IntAct/BioGRID) [PMID 32296183]; ATP13A3 (BioGRID) [PMID 33961781]; BNIP3 (IntAct/BioGRID) [PMID 32296183]; C3AR1 (IntAct/BioGRID) [PMID 28514442, 33961781]; CACNG1 (IntAct/BioGRID) [PMID 32296183]; CCDC167 (IntAct/BioGRID) [PMID 32296183]; CDIPT (IntAct/BioGRID) [PMID 32296183]; CFTR (IntAct) [PMID 35156780]; CHPT1 (IntAct/BioGRID) [PMID 32296183]; CLCN7 (IntAct/BioGRID) [PMID 32296183]; CLEC7A (IntAct/BioGRID) [PMID 32296183]; CMTM5 (IntAct/BioGRID) [PMID 32296183, 33961781]; COMT (IntAct/BioGRID) [PMID 32296183]; COX4I1 (IntAct/BioGRID) [PMID 30021884]; CRELD1 (BioGRID) [PMID 33961781]; CTXN3 (IntAct/BioGRID) [PMID 32296183]; CXCL16 (BioGRID) [PMID 32296183]; CXCR4 (BioGRID) [PMID 33961781]; CYP4F2 (IntAct/BioGRID) [PMID 32296183]; CYP4F22 (IntAct/BioGRID) [PMID 32296183]; DHRSX (IntAct/BioGRID) [PMID 32296183]; DPEP1 (IntAct/BioGRID) [PMID 28514442, 33961781].
TLCD4 interacts with EBP (IntAct/BioGRID) [PMID 32296183]; ELAVL1 (BioGRID) [PMID 19322201]; EMC6 (IntAct/BioGRID) [PMID 32296183]; EMP1 (IntAct/BioGRID) [PMID 32296183]; ERG28 (IntAct/BioGRID) [PMID 32296183]; FA2H (IntAct/BioGRID) [PMID 32296183]; FDFT1 (IntAct/BioGRID) [PMID 32296183]; FXYD6 (IntAct/BioGRID) [PMID 32296183]; GJB2 (IntAct/BioGRID) [PMID 32296183]; GOSR2 (IntAct/BioGRID) [PMID 32296183]; GPR182 (BioGRID) [PMID 33961781]; GPR21 (IntAct/BioGRID) [PMID 28514442, 33961781]; GPR52 (IntAct/BioGRID) [PMID 26186194, 28514442, 33961781]; GYPA (IntAct/BioGRID) [PMID 32296183]; HMOX1 (IntAct/BioGRID) [PMID 32296183]; IGFBP5 (IntAct/BioGRID) [PMID 32296183]; KDELR3 (IntAct/BioGRID) [PMID 28514442, 33961781]; KDSR (BioGRID) [PMID 33961781]; KRT1 (IntAct/BioGRID) [PMID 32296183]; LNPEP (IntAct/BioGRID) [PMID 32296183]; LOXL2 (IntAct) [PMID 31911079]; MS4A13 (IntAct/BioGRID) [PMID 32296183]; MYG1 (IntAct/BioGRID) [PMID 32296183]; NAT8 (IntAct/BioGRID) [PMID 32296183]; NDUFA3 (IntAct/BioGRID) [PMID 32296183].
TLCD4 interacts with NINJ1 (IntAct/BioGRID) [PMID 32296183]; NIPAL1 (BioGRID) [PMID 33961781]; NKG7 (IntAct/BioGRID) [PMID 32296183]; OPRL1 (BioGRID) [PMID 33961781]; ORMDL1 (IntAct/BioGRID) [PMID 32296183]; PMP22 (IntAct/BioGRID) [PMID 32296183]; POMK (IntAct/BioGRID) [PMID 26186194, 28514442, 33961781]; PRAF2 (IntAct/BioGRID) [PMID 32296183]; PRRT2 (IntAct/BioGRID) [PMID 32296183]; REEP6 (IntAct/BioGRID) [PMID 32296183]; SCAMP5 (IntAct/BioGRID) [PMID 32296183]; SCD (IntAct/BioGRID) [PMID 32296183]; SEC22A (IntAct/BioGRID) [PMID 32296183]; SEC22B (IntAct/BioGRID) [PMID 32296183]; SERP1 (IntAct/BioGRID) [PMID 32296183]; SFXN1 (IntAct/BioGRID) [PMID 32296183]; SFXN3 (IntAct/BioGRID) [PMID 32296183]; SLC18A2 (BioGRID) [PMID 33961781]; SLC22A16 (IntAct/BioGRID) [PMID 28514442, 33961781]; SLC22A18 (IntAct/BioGRID) [PMID 32296183]; SLC22A4 (BioGRID) [PMID 33961781]; SLC22A9 (IntAct/BioGRID) [PMID 28514442, 33961781]; SLC41A1 (IntAct/BioGRID) [PMID 32296183]; SLC5A4 (BioGRID) [PMID 33961781]; SLC7A14 (BioGRID) [PMID 33961781].
TLCD4 interacts with SMAGP (IntAct/BioGRID) [PMID 32296183]; STATH (IntAct/BioGRID) [PMID 32296183]; STX12 (IntAct/BioGRID) [PMID 32296183]; SYNDIG1 (IntAct/BioGRID) [PMID 32296183]; SYNJ2BP (IntAct/BioGRID) [PMID 32296183]; TIMM23 (IntAct/BioGRID) [PMID 32296183]; TMEM115 (IntAct/BioGRID) [PMID 32296183]; TMEM120B (IntAct/BioGRID) [PMID 32296183]; TMEM19 (IntAct/BioGRID) [PMID 32296183]; TMEM229B (IntAct/BioGRID) [PMID 32296183]; TMEM237 (IntAct/BioGRID) [PMID 32296183]; TMEM60 (IntAct/BioGRID) [PMID 32296183]; TMIE (BioGRID) [PMID 32296183]; TNFSF18 (BioGRID) [PMID 33961781]; TPCN2 (IntAct/BioGRID) [PMID 28514442, 33961781]; TSPAN15 (BioGRID) [PMID 33961781]; TTYH1 (BioGRID) [PMID 33961781]; TVP23B (IntAct/BioGRID) [PMID 32296183]; UBE2J1 (IntAct/BioGRID) [PMID 32296183]; UPK1A (IntAct/BioGRID) [PMID 28514442]; VEZT (BioGRID) [PMID 32296183]; YIPF1 (IntAct/BioGRID) [PMID 32296183]; YIPF3 (IntAct/BioGRID) [PMID 28514442, 33961781]; YIPF4 (IntAct/BioGRID) [PMID 32296183].